IL37 (Homo sapiens): relations recorded in curated interaction databases

IL37 interacts with AHDC1 (BioGRID) [PMID 33961781]; ALDH3A1 (BioGRID) [PMID 33961781]; AMTN (BioGRID) [PMID 33961781]; APIP (BioGRID) [PMID 33961781]; ATP6AP2 (BioGRID) [PMID 33961781]; BEX5 (BioGRID) [PMID 33961781]; BHLHE22 (IntAct) [PMID 33179750]; CASP1 (BioGRID) [PMID 12096920]; CASP4 (BioGRID) [PMID 12096920]; CCDC103 (IntAct/BioGRID) [PMID 28514442, 33961781]; CCNC (BioGRID) [PMID 33961781]; CHAT (IntAct) [PMID 32814053]; DEFB106A (BioGRID) [PMID 33961781]; DEFB106B (BioGRID) [PMID 33961781]; EBF3 (IntAct) [PMID 33179750]; FADD (IntAct/BioGRID) [PMID 26186194, 28514442, 33961781]; FGFR3 (IntAct) [PMID 32814053]; FTH1 (IntAct/BioGRID) [PMID 28514442, 33961781]; GALNT9 (BioGRID) [PMID 33961781]; GPANK1 (IntAct/BioGRID) [PMID 28514442]; GRHL3 (IntAct) [PMID 33179750]; GRIN2C (IntAct) [PMID 32814053]; GSG1 (IntAct/BioGRID) [PMID 26186194, 28514442, 33961781]; GSN (IntAct) [PMID 32814053]; IL18BP (HPRD) [PMID 12381835].
IL37 interacts with IL18R1 (BioGRID/HPRD) [PMID 12096920]; MOGAT3 (BioGRID) [PMID 33961781]; NR2F1 (IntAct) [PMID 33179750]; NR2F2 (IntAct) [PMID 33179750]; OLIG1 (IntAct) [PMID 33179750]; P2RY11 (BioGRID) [PMID 33961781]; PHF8 (BioGRID) [PMID 33961781]; PRKAB2 (IntAct/BioGRID) [PMID 32296183]; PRSS16 (BioGRID) [PMID 33961781]; SLC9A4 (BioGRID) [PMID 33961781]; SMAD3 (IntAct/HPRD) [PMID 15527767, 20935647]; SMAD4 (IntAct) [PMID 33179750]; TBX19 (IntAct) [PMID 33179750]; TBX22 (IntAct) [PMID 33179750]; TBXT (IntAct) [PMID 33179750]; TFAP2B (IntAct) [PMID 33179750]; TFAP2E (IntAct) [PMID 33179750]; TRIM55 (BioGRID) [PMID 31391242]; TRIM63 (BioGRID) [PMID 31391242]; UBQLN1 (IntAct) [PMID 32814053]; ZIC1 (IntAct) [PMID 33179750]; ZIC3 (IntAct) [PMID 33179750]; ZSCAN12 (IntAct/BioGRID) [PMID 28514442].